Set: clathrin coat assembly (GO:0048268)
Species: Caenorhabditis elegans
Database: WormEnrichr library Coexpression Predicted GO Biological Process 2018
Set type: genes predicted for the term from their co-expression with genes already linked to it

Genes (200):
aak-1, abi-1, acl-8, acly-2, aka-1, atl-1, C01F1.6, cars-1, catp-6, cdc-48.1, ced-3, cept-2, cgh-1, chc-1, chin-1, chl-1, cin-4, clk-2, cpar-1, cpb-3, cpg-1, cpg-2, csr-1, ctns-1, cul-3,
cye-1, cyld-1, cyp-31A2, cyp-31A3, dab-1, daf-2, dagl-2, daz-1, ddl-2, dna-2, dog-1, dro-1, efa-6, egg-4, egg-5, elli-1, F22G12.4, F26F2.7, F52C6.3, farl-11, fbxl-3, fkb-6, fln-1, gei-17, gfat-1,
gfat-2, gla-3, gld-1, gld-4, glh-2, glp-1, gpa-16, haf-2, hecd-1, him-1, hmg-12, hpo-9, hrde-1, hsp-90, hxk-1, ikke-1, ima-1, ima-2, inpp-5K, ints-1, ints-2, ipla-1, ipla-3, itsn-1, K02F3.12,
K04C1.5, K12D12.5, kars-1, kca-1, kin-4, klp-18, klp-19, let-765, let-99, letm-1, lin-23, lin-36, lin-41, lin-45, lip-1, lst-4, luc-7L3, M04F3.5, marc-6, mars-1, mdt-17, mei-2, met-2, mex-1, mlst-8,
mre-11, mrp-4, mrp-7, msh-6, mtm-6, mut-7, nfx-1, nhl-2, nmy-2, nos-1, npp-14, npp-6, npp-7, npp-9, nprl-3, nprt-1, ocrl-1, oma-2, par-3, par-4, pde-2, phka-1, pitr-1, pms-2, polq-1,
ppfr-4, ppw-1, prg-1, psme-4, puf-3, puf-5, puf-8, pup-2, pygl-1, R05D3.12, rabx-5, rde-1, rde-12, rga-3, ric-7, rict-1, rin-1, rme-2, rme-8, rml-1, rnp-8, rpl-11.1, rrf-3, rsks-1, rtel-1,
sart-3, sel-5, sep-1, set-9, sinh-1, skn-1, skpo-1, slfl-5, smg-3, smgl-1, spe-39, sqv-1, sqv-2, sqv-4, sqv-5, sqv-6, syx-18, T04A8.7, T05H10.1, T09F3.2, tars-1, tat-3, tbc-2, tbc-9, tbcd-1,
tdc-1, uba-1, vacl-14, vep-1, vha-7, vit-6, vms-1, vps-11, vps-15, vps-16, vps-35, vps-54, wago-4, wee-1.3, wip-1, wrn-1, xpc-1, xpf-1, Y57A10A.31, zipt-7.1, ZK973.1, znfx-1, zwl-1, zyg-11, zyg-9
